Organism: Mus musculus
Source: Enrichr library MGI Mammalian Phenotype Level 3
Set type: genes associated with a phenotype

Genes (1265):
38DLP, 97C2, Aatf, Abca1, Abcb7, Abl1, Acaca, Actb, Actr3, Acvr1, Acvr1b, Acvr2a, Acvr2b, Acvrl1, Adam10, Adam17, Adamts20, Adar, Adcyap1, Adgra2, Adm, Adnp, Adra2a, Afdn, Aff4,
Ago2, Ahctf1, Aifm1, Akap17b, Akt1, Aktip, Alas1, Alas2, Aldh1a2, Alg13, Alg5, Alkbh1, Alppl2, Alx1, Ambp, Ambra1, Amd1, Amhr2, Amn, Amot, Angpt1, Angptl6, Ankrd11, Ankrd17, Apaf1,
Apc, Apex1, Aph1a, Aplnr, Aplp2, Apob, Por, Arfrp1, Arhgap1, Arhgap35, Arhgap6, Arid1a, Arid3b, Arl13b, Arnt, Arpc3, Ascl2, Ate1, Atf1, Atf2, Atm, Atmin, Atp2c1, Atp6v0c, Atp7a,
Atrx, Aurka, Axd, Axin1, B3galnt1, B4galt5, Bard1, Baz1b, Bbs4, Bcar1, Bcl10, Bcor, Becn1, Bicc1, Birc5, Birc6, Bld, Bmal1, Bmi1, Bmp1, Bmp2, Bmp4, Bmp5, Bmp7, Bmp8b,
Bmper, Bmpr1a, Bmpr2, Bnc2, Bptf, Braf, Brca1, Brca2, Brd2, Brd4, Brk1, Brwd3, Bub1b, Bub3, C1galt1c1, C2cd3, Cacna1c, Cacnb2, Calr, Capns1, Casp8, Casp9, Cbfb, Cbs, Ccdc160,
Ccm2, Ccn1, Ccn2, Ccna2, Ccne1, Ccnf, Cd247, Cdc20, Cdc25a, Cdc42, Cdc45, Cdc7, Cdc73, Cdca8, Cdh1, Cdh11, Cdh2, Cdh5, Cdk11b, Cdk2, Cdk4, Cdk5r1, Cdk8, Cdkn1c, Cdkn2a,
Cdx1, Cdx2, Cdx4, Cecr2, Celf1, Celsr1, Cenpa, Cenpc1, Cenpe, Cer1, Cert1, Cfc1, Cfl1, Cflar, Chaf1a, Chd7, Chd8, Chek1, Chmp5, Chordc1, Chrd, Chuk, Ciapin1, Cimap3, Cited1,
Cited2, Cnbp, Col1a1, Col2a1, Col4a1, Col4a2, Col5a1, Commd1, Cops2, Cops3, Cops5, Cops8, Coq7, Cox17, Cox7b, Cr1l, Crebbp, Cripto, Crkl, crn, Cse1l, Csf1, Csf2, Csk, Csnk2a1,
Csnk2b, Ctbp1, Ctbp2, Cthrc1, Ctnna1, Ctnnb1, Ctnnbip1, Cttn, Cubn, Cul1, Cul3, Cul4b, Cul7, Cux2, Cxadr, Cxxc1, Cyfip1, Cyp26a1, Cyp26b1, D17Aus9, Dab2, Dact1, Dad1, Dag1, Dand5,
Daxx, Dbf, Dclre1b, Dctn1, Ddr1, Ddx11, Deaf1, DEAR1, Dhdds, Dhx9, Dicer1, Disp1, Dkc1, Dkk1, Dlc1, Dlg1, Dlg3, Dap3, Dlgap5, Dll1, Dll3, Dll4, Dlx3, Dlx5, Dlx6,
Dmbt1, DMPL, Dmrt2, Dnah11, Dnaja3, Dnajb6, Dnajc24, Dnm1l, Dnmt1, Dnmt3a, Dnmt3b, Dnmt3l, Dock1, Dot1l, Dpagt1, Dph1, Dph3, Drap1, Drgx, Dsp, Dusp9, Dvl1, Dvl2, Dvl3, Dync2h1,
Dync2li1, Dyrk1a, E2f4, E2f7, E4f1, Ece1, Ecsit, Edn1, Edn3, Ednra, Ednrb, Efna5, Efnb1, Efnb2, Egfr, Egln1, Egr2, Ehmt1, Ehmt2, Eif4g2, Elavl1, Elf5, Eloa, Elp1, Emg1,
Emx1, Emx2, Enah, Eng, Eno1, Enpp2, Eomes, Ep300, Ep400, Epas1, Epb41l5, Epcam, Epha2, Ephb4, Epn1, Epor, Erbb2, Erbb3, Erbb4, Ercc1, Erg, Ern1, Espl1, Esr1, Esrrb,
ESSA1A, ESSA99J1, ESSAM2, Esx1, Etl4, Ets2, Etv2, Etv4, Etv6, Evx1, Evx2, exma, Exoc4, Ext1, Ext2, Eya1, Ezh2, F2r, F3, F8GA, Fadd, Fanca, Fancl, Fat4, Fbl,
Fbln1, Fbxl5, Fbxo5, Fbxw4, Fbxw7, Fbxw8, Fcer1g, Fdft1, Fen1, Ferd3l, Fermt2, Fga, Fgf10, Fgf15, Fgf16, Fgf3, Fgf4, Fgf8, Fgfr1, Fgfr2, Fgfrl1, Fgg, Fign, Fkbp1a, Fkbp4,
Fkbp8, Fktn, Fli1, Flii, Flrt3, Flt1, Flt4, Fn1, Fntb, Folr1, Fosl1, Foxa2, Foxb1, Foxc1, Foxc2, Foxd3, Foxf1, Foxg1, Foxh1, Foxj1, Foxo1, Frem2, Frs2, Furin, Fuz,
Fxn, Fzd1, Fzd2, Fzd3, Fzd4, Fzd5, Fzr1, G2E, G3bp1, G6pdx, Gab1, Gad1, Gadd45gip1, Gas1, Gata1, Gata2, Gata3, Gata4, Gata6, Gatad2a, Gbx2, Gclc, Gcm1, Gcm2, Gdf1,
Gdf11, Gdf3, Gdf7, Gfi1b, Gfra1, Ghr, Gins1, Gjb2, Gjb3, Gjb5, Gjc1, Gli1, Gli2, Gli3, Glrx3, Cycs, Gmnn, Gna12, Gna13, Gnaz, Gnb1, Gnl3, Gnpnat1, Gpc3, GPG1,
GPG2, GPG3, Gpi1, Gpr161, Gpx4, Grb10, Grb2, Grem1, Grhl2, Grhl3, Grk2, Gtf2ird1, H19, H1f2, H2az1, Hadha, Hand1, Hand2, Has2, Hba, HBB-AR, Hccs, Hcst, Hdac1, Hdac3,
Hdac7, Hdac8, Hectd1, Hells, Hemk2, Heph, Hes1, Hes7, Hesx1, Hey1, Hfm, Hgs, Hhat, Hhex, Hhip, Hic1, Hif1a, Hinfp, Hipk1, Hipk2, Hira, Hk2, Hmgcl, Hmx3, Hnf1b,
Hnf4a, Hnrnpc, Hnrnpu, Hopx, Hoxa1, Hoxa13, Hoxa2, Hoxa3, Hoxb13, Hoxb2, Hoxb3, Hoxd11, Hoxd12, Hoxd13, HPMD, Hprt1, Hs3st1, Hs6st1, Hsd17b12, Hsd17b2, Hsd17b7, Hsf1, Hsp90ab1, Hsp90b1, Hspa5,
Hspg2, Htr2b, Htt, Hus1, Huwe1, Icmt, Ifngr1, Ift172, Ift57, Ift88, Igf1r, Igf2, Igf2bp1, Igf2r, Ihh, Il10, Il11ra1, Il15, Il2rb, Il2rg, Il5, Il6st, Ilk, Incenp, Inhba,
Ins1, Ints1, Intu, Invs, Ipmk, Isl1, Itga2b, Itga3, Itga4, Itga5, Itgav, Itgb1, Itgb3, Itgb7, Itgb8, Itpk1, Jag1, Jag2, Jak2, Jarid2, Junb, Jup, Kat14, Kat2a, Kat8,
Kcnh2, Kcnq1ot1, Kdm1a, Kdm5c, Kdm6a, Kdr, Kif11, Kif22, Kif3a, Kif3b, Kif5b, Kif7, Kifap3, Kit, Kitl, Klf2, Klf5, Klf6, Klf8, Kmt2a, Kmt2b, Kmt5a, KNK, Kras, Krit1,
Krt18, Krt19, Krt8, L11JUS11, L11JUS12, L11JUS14, L11JUS18, L11JUS2, L11JUS3, L11JUS38, L11JUS39, L11JUS42, L11JUS5, L4JUS11, L4JUS25, L4JUS26, L4JUS28, L4JUS29, L4JUS30, L4JUS9, Lama1, Lama5, Lamb1, Lamc1, Lamtor2,
Lasp1, Lats2, Lbx1, Lbx2, Ldb1, Dld, Lefty2, Lemd3, Lep, Lfng, Lgr4, Lhx1, Lias, Lifr, Lig1, Lig3, Lig4, Lims1, Lin9, Tbx1, Llgl1, Lmnb1, Lmo2, Lmo4, Lmx1a,
Lmx1b, Lpar3, Lpar4, Lrp1, Lrp2, Lrp4, Lrp6, Ltbp1, Luzp1, M1EC, M5SAPC, M7SAPC, Macf1, Mad2l1, Mafb, Map2k1, Map2k5, Map3k3, Map3k4, Map3k7, Map4k4, Mapk14, Mapk7, Mapk8, Marcksl1,
Mark2, Mastl, Max, Mb, Mbtps1, Mcl1, Mcm2, Mcm3, Mcm4, Mdfi, Mdm2, Mdm4, Mecom, Med1, Med12, Med24, Med31, Mef2c, Meg3, Megf8, Men1, Meox1, Meox2, Mesp1, Mesp2,
Mest, Hgf, Metap2, Mfn1, Mfn2, Mgrn1, Mib1, Mid1, Minute, MIR17-92, Mixl1, Mks1, Mllt3, Mlst8, Mnat1, Mnt, Mgat1, Morf4l1, Mpi, Mrc1, Mre11a, Mrtfb, Msgn1, Msx1, Msx2,
Mterf3, Mthfd2, Mtor, Mttp, Mug1, Mv, Mybl2, Mycn, Myf5, Myf6, Myh9, Myl1, Myl2, Myl7, Myocd, n-TUtca2, Naca, Nanog, Nasp, Nbea, Nbn, Ncapg2, Ncdn, Nck1, Nckap1,
Ncoa1, Ncoa2, Ncoa3, Ncoa6, Ncor1, Ncstn, Ndel1, Ndufa13, Nelfb, Nfatc2, Nfatc3, Nfe2l1, Nkx2-5, Nkx3-2, Nle1, Nlrp5, Nme1, Nme2, Nodal, Arc, Nono, Nos3, Notch1, Notch2, Noto,
Nphp3, Npm1, Npm2, Nr2f2, Nr4a3, Nr5a2, Nr6a1, Nrg1, Nrp1, Nsd1, Nsd2, Nsdhl, Numb, Nup133, Nup214, Nup50, Nup98, Nusap1, Odc1, Ofd1, Ooep, Opa1, Os, Osr1, Otud5,
Otx2, Ovol2, P4ha1, Padi6, Pak4, Palb2, Palld, Pam, Pard3, Parp1, Parva, Pax1, Pax2, Pax3, Pax6, Pax8, Pax9, Paxip1, Pbrm1, Pbx1, Pcsk6, Pcyt1a, Pdcd2, Pdgfa, Pdgfb,
Pdgfc, Pdgfra, Pdgfrb, Pdha1, Pdia3, Pdpk1, Pds5a, Peg10, Pelo, Per1, Pes1, Pex2, Pex5, Pgap1, Phactr4, Phc1, Phgdh, Phlda2, Piga, Pik3ca, Pik3cb, Pip5k1c, Pir, Pisd, Pitx1,
Pitx2, Pknox1, Pla2g3, Plag1, Plcb3, Plcg1, Plk1, Plk2, Plk4, Plod3, Plpp3, Plxnb2, Plxnd1, Pnn, Pnpla6, Pofut1, Poglut1, Polb, Pold1, Polg, Polr1b, Pomt1, Porcn, Pot1a, Pou2f1,
Pou5f1, Ppard, Pparg, Ppm1b, Ppp1cc, Ppp1r8, Ppp2ca, Ppp3r1, Ppp4c, Prdm1, Prickle1, Prkaca, Prkar1a, Pkd1, Pkd2, Rax, Prl4a1, Prl8a2, Prlr, Prmt1, Prmt3, Prmt5, Procr, Prpf19, Prrx1,
Psen1, Psmc3, Psmc4, Psmd4, Psmg1, Ptch1, Pten, Ptf1a, Pgf, Ptgs2, Pth1r, Ptk2, Ptk7, Ptpn11, Ptpn12, Ptpn23, Ptpn9, Ptprb, Ptprj, Pxn, Qki, Rab23, Rac1, Racgap1, Rad17,
Rad23b, Rad50, Rad51c, Rad51d, Rad54l2, Rad9b, Rae1, Raf1, Ramp2, Rangap1, Rapgef1, Rapgef2, Rara, Rasa1, Rasa3, Rb1, Rbbp6, Rbbp7, Rbbp8, Rbl2, Rbm19, Rbm3, Rbms1, Rbpj, Rbx1,
Rdh10, Reck, Recql4, Rel, REPRO31, Rere, Rest, Ret, Rev3l, Rfx3, Rgma, Rgs14, Rictor, Rint1, Ripply1, Ripply2, Rlim, Rnaseh1, Rnf111, Rnf2, Robo3, Rock2, Ror2, Rpgrip1l, Rpl24,
Rpl29, Rps6ka6, Rps6kb1, Rps7, Rptor, Rrn3, Rspo2, Rspo3, Rtel1, Rtl1, Rttn, Runx1, Rxra, Rybp, Ryr2, S100a8, S1pr1, S2GA, Sall1, Sall2, Sall4, Satb2, Sav1, Sbds, Scn5a,
Sco2, Scrib, Scube1, Scx, Sdc4, Sdhd, Sec24b, Sema3c, Sema3e, Senp1, Senp2, Serpinb5, Serpinc1, Serpinh1, Setd2, Setdb1, Sfn, Sfrp1, Shb, Shc1, Shh, SHMU, Shoc2, Shroom3, Siae,
Sirt1, Six1, Six3, SKA14, Skil, Skull13, Slc19a1, Slc20a1, Slc25a19, Slc25a26, Slc2a1, Slc2a3, Slc30a1, Slc31a1, Slc32a1, Slc34a2, Nat2, Slc39a1, Slc39a2, Slc39a4, Slc40a1, Slc7a7, Slc8a1, Slit2, Smad1,
Smad2, Smad4, Smad5, Smarca4, Smarca5, Smarcb1, Smarcc1, Smchd1, Smn1, Smo, Smurf1, Smyd1, Snai1, Snap25, sno, Snx1, Snx13, Socs3, Sos1, Sox10, Sox17, Sox2, Sox9, Sp3, Sphk1,
Spint1, Spint2, Sptbn1, Src, Srd5a3, Srf, srn, Srrt, Ss18, Ssbp3, Ssrp1, Stat3, Steep1, Stil, Stk11, Stk3, Strap, Stx1a, STXBP3A, Sufu, Sulf2, Supt20, Supv3l1, Surf1, Suv39h1,
Suz12, Syna, T6GA, Tacc3, Taf10, Taf8, Tal1, Tardbp, Tasor, Tasp1, Tbc1d32, Tbx15, Tbx18, Tbx20, Tbx3, Tbx4, Tbx5, Tbx6, Tcea1, Tcf15, Tcf7l1, Tcof1, Tctn1, Tead1, Tead4,
Tek, Tenm4, Terc, Terf1, Tfam, Tfap2a, Tfap2c, Tfb1m, Tfdp1, Tfeb, Tfpi, Tfrc, Tgfb1, Tgfb2, Tgfbr1, Tgfbr2, Tgif1, Thap11, Thbd, Thoc1, Tial1, Tjp2, Tln1, Tlx1, Tlx2,
Tmed2, Tmod1, Tnks, Tnnt2, Top2b, Top3a, Tpm1, Tpt1, Tra2b, Traf4, Traip, Trim28, Trim33, Trim71, Trp53, Trp53bp2, Trp63, Trp73, Trpm6, Trrap, Tsc1, Tsc2, Tsg101, Tshz2, Tsix,
Ttc21b, Ttpa, Ttyh1, Tubg1, Tulp3, Twist1, Twsg1, Txn1, Txn2, Txnrd1, Tyrobp, Uba3, Ubc, Ube2i, Ube2l3, Ubp1, Ubr1, Ubr5, Uchl5, Ugcg, Ugdh, Uhrf1, Unc5b, Upf1, Usp8,
Usp9x, Vangl1, Vangl2, Vav1, Vcam1, Vcan, Vcl, Vegfa, Vezf1, Vezt, Vhl, Vps26a, Blm, Vps53, VSD, W3GA, Wasf2, Wasl, Wc, Wdr36, Wdr83, Wls, Wnk1, Wnt1, Wnt2,
Wnt3a, Wnt4, Wnt5a, Wnt7a, Wnt7b, Wnt9b, Wt, Wt1, Wtap, Xab2, Xbp1, Xist, Xrcc1, Xrcc2, Yap1, Ybx1, Ybx3, Ywhaq, Yy1, Zbtb17, Zdhhc15, Zeb1, Zeb2, Zfat, Zfp110,
Zfp148, Zfp24, Zfp36l1, Zfp36l2, Zfp568, Zfp830, Zfpm1, Zfr, Zfx, Zic2, Zic3, Zic5, Zmiz1, Zpr1, Sp2

Gene set: MP0001672 abnormal embryogenesis/ devel
